microRNA set: MYB-AS1
Species: Homo sapiens
Database: miEAA, NPInter mature

microRNAs (1):
hsa-miR-370-3p
